Organism: Homo sapiens
Source: Harmonizome dataset PFOCR Pathway Figure Associations 2023
Set type: pathway

Genes (27):
ACY1 ASAH2 BCL2L1 CTNND1 FHL1 FHL2 FHL3 FYN GBA1 LCK LYN NPC1L1 NRAP PECAM1 PRKCD PRKCE PRPH2 RPS6KC1 SFTPB SMPD1 SNW1 SP1 SP3 SPHK1 SPHK2
SRC TRAF2

Gene set: PMC2670521__F9
New Microbicidal Functions of Tracheal Glands: Defective Anti-Infectious Response to Pseudomonas aeruginosa in Cystic Fibrosis (Pathway Figure Optical Character Recognition, )
Study: PMC2670521
Link: https://pfocr.wikipathways.org/figures/PMC2670521__F9.html
